Gene list: arhgap6
Organism: Homo sapiens
Source: Harmonizome dataset GeneRIF Biological Term Annotations
Set type: biological term
Association: gene-biological term associations from literature-supported statements describing functions of genes
Measurement: association by literature curation
Rho GTPase activating protein 6. This gene encodes a member of the rhoGAP family of proteins which play a role in the regulation of actin polymerization at the plasma membrane during several cellular processes. This protein is thought to have two independent functions, one as a GTPase-activating protein with specificity for RhoA, and another as a cytoskeletal protein that promotes actin remodeling. Multiple alternatively spliced transcript variants encoding different isoforms have been found for this gene. [provided by RefSeq, Jul 2008] (NCBI Entrez Gene Database, 395)

Genes (3):
ARHGAP6, PLCD1, RHOA
